GO term: glycerol-3-phosphate dehydrogenase [NAD(P)+] activity
Species: Gallus gallus
Database: Gene Ontology annotations
Description: Catalysis of the reaction: sn-glycerol 3-phosphate + NAD(P)+ = glycerone phosphate + NAD(P)H + H+.
Identifier: GO:0047952
Synonyms: glycerol phosphate dehydrogenase (nicotinamide adenine dinucleotide (phosphate)) activity; glycerol-3-phosphate dehydrogenase (NAD(P)+) activity
Parent terms: is a oxidoreductase activity, acting on the CH-OH group of donors, NAD or NADP as acceptor
Child terms with annotated genes: glycerol-3-phosphate dehydrogenase (NAD+) activity (2)
Aspect: molecular function
Evidence codes: IBA biological aspect of ancestor; IEA electronic annotation

Genes annotated directly (1):
- GPD1 (glycerol-3-phosphate dehydrogenase 1): enables, IBA; IEA

Shown not to apply (1):
- GPD1L (glycerol-3-phosphate dehydrogenase 1 like): enables, IBA

Further genes annotated to more specific terms (1):
GPD1L2
